interleukin-8 receptor activity (GO:0004918)
Homo sapiens, miEAA, GO Annotations indirect mature

microRNAs (18):
- hsa-miR-4293
- hsa-miR-6849-3p
- hsa-miR-29a-5p
- hsa-miR-22-3p
- hsa-miR-4524b-3p
- hsa-miR-548s
- hsa-miR-6802-3p
- hsa-miR-335-5p
- hsa-miR-1306-3p
- hsa-miR-26b-5p
- hsa-miR-3187-3p
- hsa-miR-3194-5p
- hsa-miR-6823-5p
- hsa-miR-4701-5p
- hsa-miR-6832-5p
- hsa-miR-4435
- hsa-miR-411-5p
- hsa-miR-588
